Organism: Homo sapiens
Source: miEAA, NPInter mature

microRNAs (7):
hsa-miR-22-3p, hsa-miR-3184-3p, hsa-miR-423-5p, hsa-miR-455-3p, hsa-miR-551a, hsa-miR-551b-5p, hsa-miR-744-3p

microRNA set: NONHSAG046788
